spleen (part 1 of 2)
Danio rerio, Alliance of Genome Resources curated wild-type expression

Organ that filters the blood removing defective blood cells.  The spleen is a dark red organ, located in the peritoneal cavity, adjacent to one of the liver lobes. The spleen consists of red pulp composed of erythrocytes and thrombocytes and white pulp, composed of macrophages, reticular cells and reticulin fibers.

Identifier: ZFA:0000436
Parent terms: is a compound organ; part of immune system; part of hematopoietic system; part of pleuroperitoneal region
Aspect: zebrafish anatomy

Genes expressed here (684):
- abcg2c: (Adult, RT-PCR) PMID:17932252
- ace: (Adult, RT-PCR) PMID:38891786
- ace2: (Adult, RT-PCR) PMID:40813900
- ackr4a: (Adult, RT-PCR) PMID:19022503
- acsl1a: (Adult, RT-PCR) PMID:24330521
- acsl2: (Adult, RT-PCR) PMID:24330521
- acsl3a: (Adult, RT-PCR) PMID:24330521
- acsl3b: (Adult, RT-PCR) PMID:24330521
- acsl4a (acyl-CoA synthetase long chain family member 4a): (Adult, RT-PCR) PMID:24330521
- acsl4b: (Adult, RT-PCR) PMID:24330521
- acsl5: (Adult, RT-PCR) PMID:24330521
- acsl6: (Adult, RT-PCR) PMID:24330521
- actb2: (Adult, RT-PCR) PMID:28514663
- adamts10: (Adult, RT-PCR) PMID:25879701
- adamts12: (Adult, RT-PCR) PMID:25879701
- adamts14: (Adult, RT-PCR) PMID:25879701
- adamts15a: (Adult, RT-PCR) PMID:25879701
- adamts16: (Adult, RT-PCR) PMID:25879701
- adamts17: (Adult, RT-PCR) PMID:25879701
- adamts18: (Adult, RT-PCR) PMID:25879701
- adamts2a: (Adult, RT-PCR) PMID:25879701
- adamts3: (Adult, RT-PCR) PMID:25879701
- adamts5: (Adult, RT-PCR) PMID:25879701
- adamts6: (Adult, RT-PCR) PMID:25879701
- adamts7: (Adult, RT-PCR) PMID:25879701
- adamts8a: (Adult, RT-PCR) PMID:25879701
- adamts9: (Adult, RNA in situ) PMID:25879701
- adcyap1b: (Adult, RT-PCR) PMID:29535004
- adrb2a: (Adult, RT-PCR) PMID:19540320
- aep1: (Adult, RT-PCR) PMID:29317232
- akr1a1a: (Adult, RT-PCR) PMID:34278746
- akr1a1b: (Adult, RT-PCR) PMID:33251496
- aldh1a2: (Adult, RT-PCR) PMID:25966166
- aldh1a3: (Adult, RT-PCR) PMID:25966166
- aldh1l1: (Adult, RT-PCR) PMID:24747731
- amer1: (Adult, RT-PCR) PMID:31290212
- amer2: (Adult, RT-PCR) PMID:31290212
- amer3 (APC membrane recruitment protein 3): (Adult, RT-PCR) PMID:31290212
- angptl1a: (Adult, RT-PCR) PMID:15939380
- angptl2b: (Adult, RT-PCR) PMID:15939380
- angptl6: (Adult, RT-PCR) PMID:15939380
- ankef1a: (Adult, RT-PCR) PMID:31520739
- ankef1b: (Adult, RT-PCR) PMID:31520739
- apln: (Adult, RT-PCR) PMID:30631305
- aplnr2: (Adult, RT-PCR) PMID:30631305
- aplnra: (Adult, RT-PCR) PMID:30631305
- aplnrb: (Adult, RT-PCR) PMID:30631305
- ar (androgen receptor): (Adult, RT-PCR) PMID:18590525
- arl15b: (Adult, RT-PCR) PMID:29093028
- arl4aa: (Adult, RT-PCR) PMID:32220330
- asgr1a: (Adult, RT-PCR) PMID:31689552
- atad5b: (Adult, RT-PCR) PMID:30508673
- atf4b: (Adult, RT-PCR) PMID:26227973
- atf5a: (Adult, RT-PCR) PMID:35226401
- atf5b: (Adult, RT-PCR) PMID:35226401
- atp2b1a: (Adult, RT-PCR) PMID:17915033
- atp2b1b: (Adult, RT-PCR) PMID:17915033
- atp2b2: (Adult, RT-PCR) PMID:17915033
- atp2b4: (Adult, RT-PCR) PMID:17915033
- atp5f1a: (Adult, RT-PCR) PMID:31518507
- bcl10: (Adult, RT-PCR) PMID:19699229
- bmp16: (Adult, RT-PCR) PMID:26341094
- bmp4: (Adult, RT-PCR) PMID:26341094
- bmp8a: (Adult, RT-PCR) PMID:33750893
- btr22: (Adult, RT-PCR) PMID:25542153
- bzw1b: (Adult, RT-PCR) PMID:26227973
- c1qa: (Adult, RT-PCR) PMID:20615881
- c1qb: (Adult, RT-PCR) PMID:20615881
- c1qc: (Adult, RT-PCR) PMID:20615881
- c1ql4l: (Adult, RT-PCR) PMID:18514183
- c3a.1: (Adult, RT-PCR) PMID:24926798
- c3a.2: (Adult, RT-PCR) PMID:36334699; (Adult, RT-PCR) PMID:24926798
- c3a.3: (Adult, RT-PCR) PMID:24926798
- c3a.4 (complement C3a, tandem duplicate 4): (Adult, RT-PCR) PMID:24926798
- c3a.5: (Adult, RT-PCR) PMID:24926798
- c3a.6: (Adult, RT-PCR) PMID:24926798
- c3b.1: (Adult, RT-PCR) PMID:24926798
- c3b.2: (Adult, RT-PCR) PMID:24926798
- ca10a: (Adult, RT-PCR) PMID:26218428
- ca10b: (Adult, RT-PCR) PMID:26218428
- ca15a: (Adult, RT-PCR) PMID:18322140
- ca2: (Adult, RT-PCR) PMID:29738878; (Adult, RT-PCR) PMID:18322140
- ca4a (carbonic anhydrase 4a): (Adult, RT-PCR) PMID:18322140
- ca6: (Adult, RT-PCR) PMID:29230365
- cacnb4a: (Adult, RT-PCR) PMID:18682574
- cacnb4b: (Adult, RT-PCR) PMID:18682574
- cahz: (Adult, RT-PCR) PMID:18322140
- calcr: (Adult, RT-PCR) PMID:21542008
- calcrl2: (Adult, RT-PCR) PMID:21542008
- calcrla: (Adult, RT-PCR) PMID:21542008
- calcrlb: (Adult, RT-PCR) PMID:21542008
- canx: (Adult, RT-PCR) PMID:23873374
- card11: (Adult, RT-PCR) PMID:19699229
- card14: (Adult, RT-PCR) PMID:19699229
- card9: (Adult, RT-PCR) PMID:19699229
- caspa: (Adult, RT-PCR) PMID:30150286
- caspb: (Adult, RT-PCR) PMID:30150286; (Adult, RT-PCR) PMID:30076291
- casr (calcium sensing receptor): (Adult, RT-PCR) PMID:24381181; (Adult, RT-PCR) PMID:24169558
- cbx2: (Adult, RT-PCR) PMID:32230868
- cbx4: (Adult, RT-PCR) PMID:32230868
- cbx6a: (Adult, RT-PCR) PMID:32230868
- cbx6b: (Adult, RT-PCR) PMID:32230868
- cbx7a: (Adult, RT-PCR) PMID:32230868
- cbx7b: (Adult, RT-PCR) PMID:32230868
- cbx8a: (Adult, RT-PCR) PMID:32230868
- cbx8b: (Adult, RT-PCR) PMID:32230868
- ccdc57: (Adult, RT-PCR) PMID:36669737
- ccr11.2: (Adult, RT-PCR) PMID:19022503
- ccr11.3: (Adult, RT-PCR) PMID:19022503
- ccr12b.1: (Adult, RT-PCR) PMID:19022503
- ccr12b.2: (Adult, RT-PCR) PMID:19022503
- ccr14: (Adult, RT-PCR) PMID:19022503
- ccr6a (C-C motif chemokine receptor 6a): (Adult, RT-PCR) PMID:19022503
- cd180: (Adult, RT-PCR) PMID:25681741
- cd2: (Adult, RT-PCR) PMID:29904386
- cd209: (Adult, western) PMID:19890038; (Adult, RT-PCR) PMID:19890038
- cd247: (Adult, RT-PCR) PMID:17719728
- cd247l: (Adult, RT-PCR) PMID:17719728
- cd28: (Adult, RT-PCR) PMID:36995466
- cd36: (Adult, western) PMID:26915754
- cd4-1: (Adult, RT-PCR) PMID:26083432; (Adult, RT-PCR) PMID:22521284
- cd4-2.1: (Adult, RT-PCR) PMID:26083432
- cd4-2.2: (Adult, RT-PCR) PMID:26083432
- cd40: (Adult, western) PMID:19494299
- cd40lg: (Adult, western) PMID:19494299
- cd79a (CD79a molecule, immunoglobulin-associated alpha): (Adult, RT-PCR) PMID:41439955; (Adult, RT-PCR) PMID:28739882
- cd79b: (Adult, RT-PCR) PMID:28739882
- cd83: (Adult, RT-PCR) PMID:24532580
- cd86: (Adult, RT-PCR) PMID:24532580
- cd8a: (Adult, RT-PCR) PMID:22521284; (Adult, RT-PCR) PMID:36995466; 1 more
- cdkl1: (Adult, RT-PCR) PMID:21747697
- cfl1: (Adult, RT-PCR) PMID:34601007
- cftr: (Adult, RT-PCR) PMID:20732993
- cgasa: (Adult, RT-PCR) PMID:32285982
- cgasb: (Adult, RT-PCR) PMID:32285982
- ch25h: (Adult, RT-PCR) PMID:28789986
- ch25hl1.1: (Adult, RT-PCR) PMID:28789986
- ch25hl1.2: (Adult, RT-PCR) PMID:28789986
- ch25hl2: (Adult, RT-PCR) PMID:28789986
- ch25hl3: (Adult, RT-PCR) PMID:28789986
- ciao3: (Adult, RT-PCR) PMID:31677554
- cirbpb (cold inducible RNA binding protein b): (Adult, RT-PCR) PMID:26227973
- clcn2b: (Adult, RT-PCR) PMID:26327813
- clcn3: (Adult, RT-PCR) PMID:26327813
- clcn4: (Adult, RT-PCR) PMID:26327813
- clcn5a: (Adult, RT-PCR) PMID:26327813
- clcn5b: (Adult, RT-PCR) PMID:26327813
- clcn6: (Adult, RT-PCR) PMID:26327813
- clcn7: (Adult, RT-PCR) PMID:26327813
- cldn10b: (Adult, RT-PCR) PMID:23726886
- cldn10d (claudin 10d): (Adult, RT-PCR) PMID:23726886
- cldn11a: (Adult, RT-PCR) PMID:23726886
- cldn11b: (Adult, RT-PCR) PMID:23726886
- cldn12: (Adult, RT-PCR) PMID:23726886
- cldn15a: (Adult, RT-PCR) PMID:23726886
- cldn2: (Adult, RT-PCR) PMID:23726886
- cldn20: (Adult, RT-PCR) PMID:23726886
- cldn23l: (Adult, RT-PCR) PMID:23726886
- cldn26: (Adult, RT-PCR) PMID:23726886
- cldn29: (Adult, RT-PCR) PMID:23726886
- cldn35: (Adult, RT-PCR) PMID:23726886
- cldn36: (Adult, RT-PCR) PMID:23726886
- cldn3c: (Adult, RT-PCR) PMID:23726886
- cldn3d: (Adult, RT-PCR) PMID:23726886
- cldn5a: (Adult, RT-PCR) PMID:23726886
- cldn5b: (Adult, RT-PCR) PMID:23726886
- cldn7a: (Adult, RT-PCR) PMID:23726886
- cldn7b: (Adult, RT-PCR) PMID:23726886
- cldn8.2: (Adult, RT-PCR) PMID:23726886
- cldn8.3: (Adult, RT-PCR) PMID:23726886
- cldna: (Adult, RT-PCR) PMID:23726886
- cldnb: (Adult, RT-PCR) PMID:23726886
- cldnf (claudin f): (Adult, RT-PCR) PMID:23726886
- cldni: (Adult, RT-PCR) PMID:23726886
- clic5b (CLIC family member 5b): (Adult, RT-PCR) PMID:37848494
- cmpk2: (Adult, RT-PCR) PMID:31125665
- cnnm2a: (Adult, RT-PCR) PMID:23636770
- cnnm2b: (Adult, RT-PCR) PMID:23636770
- cnr2: (Adult, RT-PCR) PMID:17126498
- col6a1: (Adult, RT-PCR) PMID:31882701; (Adult, RNA in situ) PMID:26221953
- col6a2: (Adult, RT-PCR) PMID:31882701
- col6a3: (Adult, RT-PCR) PMID:31882701
- col6a4a: (Adult, RT-PCR) PMID:31882701
- col6a4b: (Adult, RT-PCR) PMID:31882701
- comta (catechol-O-methyltransferase a): (Adult, RT-PCR) PMID:28844929
- comtb: (Adult, RT-PCR) PMID:28844929
- crp1: (Adult, RT-PCR) PMID:28915434; (Adult, RNA-seq) PMID:28915434
- crp2: (Adult, RT-PCR) PMID:28915434; (Adult, RNA-seq) PMID:28915434
- crp3: (Adult, RT-PCR) PMID:28915434; (Adult, RNA-seq) PMID:28915434
- crp4: (Adult, RT-PCR) PMID:28915434; (Adult, RNA-seq) PMID:28915434
- crp5: (Adult, RNA-seq) PMID:28915434; (Adult, RT-PCR) PMID:28915434
- crp6: (Adult, RT-PCR) PMID:28915434; (Adult, RNA-seq) PMID:28915434
- crp7: (Adult, RNA-seq) PMID:28915434; (Adult, RT-PCR) PMID:28915434
- csf1ra: (Adult, RT-PCR) PMID:34979548
- csf3a: (Adult, RT-PCR) PMID:24128862
- csf3b: (Adult, RT-PCR) PMID:24128862
- csf3r: (Adult, RT-PCR) PMID:24128862
- cxcl8a: (Adult, RT-PCR) PMID:41439955; (Adult, RT-PCR) PMID:19941893; 2 more
- cxcr1 (C-X-C motif chemokine receptor 1): (Adult, RT-PCR) PMID:19941893
- cxcr2: (Adult, RT-PCR) PMID:19941893
- cyld (CYLD lysine 63 deubiquitinase): (Adult, RT-PCR) PMID:33982884
- cyp26a1: (Adult, RT-PCR) PMID:25966166
- cyp26b1: (Adult, RT-PCR) PMID:25966166
- cyp26c1: (Adult, RT-PCR) PMID:25966166
- cyp27b1: (Adult, RT-PCR) PMID:25290078
- cyp2ad2: (Adult, RT-PCR) PMID:26227973
- cyp3c1: (Adult, RT-PCR) PMID:25073111
- cyp3c2: (Adult, RT-PCR) PMID:25073111
- cyp3c3: (Adult, RT-PCR) PMID:25073111
- cyp3c4: (Adult, RT-PCR) PMID:25073111
- daxx: (Adult, RT-PCR) PMID:25862973
- ddit4: (Adult, RT-PCR) PMID:23300740
- ddx41: (Adult, RT-PCR) PMID:29942316
- defbl1: (Adult, RT-PCR) PMID:16540171
- defbl3: (Adult, RT-PCR) PMID:16540171
- dhfr: (Adult, RT-PCR) PMID:18056255; (Juvenile:Days 30-44, RT-PCR) PMID:38324257
- dhx58: (Juvenile:Days 45-89, RT-PCR) PMID:35982787
- dmrt1: (Adult, RT-PCR) PMID:18590525
- dnase2b: (Adult, RT-PCR) PMID:25127661
- dnmt3aa: (Adult, RT-PCR) PMID:22450363
- dnmt3ab: (Adult, RT-PCR) PMID:22450363
- dnmt3ba: (Adult, RT-PCR) PMID:22450363
- dnmt3bb.1: (Adult, RT-PCR) PMID:22450363
- dnmt3bb.2: (Adult, RT-PCR) PMID:22450363
- dntt: (Adult, RT-PCR) PMID:17701034
- dtymk: (Adult, protein function) PMID:35346037
- eed: (Adult, RT-PCR) PMID:34831364
- eef1a1a: (Adult, RT-PCR) PMID:31950975
- eef1a1b: (Adult, RT-PCR) PMID:31950975
- eef1a1l1: (Adult, RT-PCR) PMID:19959469; (Adult, RT-PCR) PMID:31950975
- eef1a2: (Adult, RT-PCR) PMID:31950975
- egf: (Adult, RT-PCR) PMID:23636770
- egfra: (Adult, RT-PCR) PMID:35111746
- eif2ak2: (Adult, RT-PCR) PMID:18312693
- elovl4a (ELOVL fatty acid elongase 4a): (Adult, RT-PCR) PMID:20601113
- eng: (Adult, RT-PCR) PMID:31064821
- enpp2: (Adult, RT-PCR) PMID:30629186
- eomesa: (Adult, RT-PCR) PMID:17194477
- epoa: (Adult, RT-PCR) PMID:17579187
- epor: (Adult, RT-PCR) PMID:17579187
- fam76b: (Adult, RT-PCR) PMID:37838209
- fbxo3: (Adult, RT-PCR) PMID:32859728
- fcer1g: (Adult, RT-PCR) PMID:17719728
- fcer1gl: (Adult, RT-PCR) PMID:17719728
- flt3: (Adult, RT-PCR) PMID:24591202
- folr: (Juvenile:Days 30-44, RT-PCR) PMID:38324257
- foxl1: (Adult, RT-PCR) PMID:16980626
- foxo3a: (Adult, RT-PCR) PMID:20674670
- foxo3b: (Adult, RT-PCR) PMID:27777301
- foxp3a: (Adult, RT-PCR) PMID:33309050; (Adult, RT-PCR) PMID:19961539
- fpgs: (Juvenile:Days 30-44, RT-PCR) PMID:38324257
- fpr1: (Adult, RT-PCR) PMID:26108469; (Adult, RNA in situ) PMID:26108469
- fsta: (Adult, RT-PCR) PMID:18074148
- fto: (Adult, RT-PCR) PMID:39414090
- ftr01: (Adult, RT-PCR) PMID:30989427
- ftr12: (Adult, RT-PCR) PMID:28461211
- ftr36: (Adult, RT-PCR) PMID:30366094
- ftr42: (Adult, RT-PCR) PMID:30989427
- ftr51: (Adult, RT-PCR) PMID:28461211
- ftr58: (Adult, RT-PCR) PMID:30989427
- ftr67: (Adult, RT-PCR) PMID:28461211
- ftr82: (Adult, RT-PCR) PMID:28461211; (Juvenile:Days 45-89, RT-PCR) PMID:28603526
- ftr83: (Adult, RT-PCR) PMID:28461211
- ftr84: (Adult, RT-PCR) PMID:28461211
- gaa (alpha glucosidase): (Adult, RT-PCR) PMID:28045567
- galnt3: (Adult, RT-PCR) PMID:40306380
- galr1b (galanin receptor 1b): (Adult, RT-PCR) PMID:23268327
- galr2a: (Adult, RT-PCR) PMID:35293264
- galr2b: (Adult, RT-PCR) PMID:35293264
- gas5: (Adult, RT-PCR) PMID:38542412
- gata1a: (Adult, RT-PCR) PMID:33037038
- gata3: (Adult, RT-PCR) PMID:27418527
- gb:fp140941: (Adult, RNA in situ) PMID:27951453
- gdf15: (Adult, RT-PCR) PMID:32289326
- gfer (growth factor, augmenter of liver regeneration (ERV1 homolog, S. cerevisiae)): (Adult, RT-PCR) PMID:22292055
- ggh: (Juvenile:Days 30-44, RT-PCR) PMID:38324257
- ghra: (Adult, RT-PCR) PMID:20230916
- ghrb: (Adult, RT-PCR) PMID:20230916
- ghrl: (Adult, RT-PCR) PMID:20138234; (Adult, RT-PCR) PMID:23954636
- ghsra: (Adult, RT-PCR) PMID:24928276
- ghsrb: (Adult, RT-PCR) PMID:24928276
- gig2a: (Adult, RT-PCR) PMID:23593256
- gig2d: (Adult, RT-PCR) PMID:23593256
- gig2e: (Adult, RT-PCR) PMID:23593256
- gig2h: (Adult, RT-PCR) PMID:23593256
- gig2i: (Adult, RT-PCR) PMID:23593256
- gig2j: (Adult, RT-PCR) PMID:23593256
- gig2k (grass carp reovirus (GCRV)-induced gene 2k): (Adult, RT-PCR) PMID:23593256
- gig2l: (Adult, RT-PCR) PMID:23593256
- gig2n: (Adult, RT-PCR) PMID:23593256
- gig2o: (Adult, RT-PCR) PMID:23593256
- gig2p: (Adult, RT-PCR) PMID:23593256
- gig2q: (Adult, RT-PCR) PMID:23593256
- gja5a: (Adult, RT-PCR) PMID:20466054
- gjb1a: (Juvenile:Days 45-89, RT-PCR) PMID:24811980
- gjb8: (Juvenile:Days 45-89, RT-PCR) PMID:24811980
- gnaq: (Adult, RT-PCR) PMID:36437928
- gnav1: (Adult, RT-PCR) PMID:19164534
- gpr132a (G protein-coupled receptor 132a): (Adult, RT-PCR) PMID:26614909
- gpr132b: (Adult, RT-PCR) PMID:26614909
- gpr161a: (Adult, RT-PCR) PMID:31884103
- gpr161b (G protein-coupled receptor 161b): (Adult, RT-PCR) PMID:31884103
- gpr173: (Adult, RT-PCR) PMID:32208925
- grifin: (Adult, RT-PCR) PMID:18448074
- grik2: (Adult, RT-PCR) PMID:36011351
- grna.1: (Adult, RT-PCR) PMID:16277664
- grna.2: (Adult, RT-PCR) PMID:16277664
- gsdmea: (Adult, RT-PCR) PMID:31852739
- gsdmeb: (Adult, RT-PCR) PMID:31852739
- gtpbp3: (Adult, RT-PCR) PMID:27184967
- hcst: (Adult, RT-PCR) PMID:17719728
- hif1al (hypoxia inducible factor 1 subunit alpha, like): (Adult, RT-PCR) PMID:26765566; (Adult, RT-PCR) PMID:33037038; 1 more
- higd1a: (Adult, RT-PCR) PMID:26227973
- hist2h2l: (Adult, RT-PCR) PMID:26227973
- hrh1 (histamine receptor H1): (Adult, RT-PCR) PMID:17266939
- hrh2a: (Adult, RT-PCR) PMID:17266939
- hrh3: (Adult, RT-PCR) PMID:17266939
- hsd17b12a: (Adult, RT-PCR) PMID:22061621
- hsd17b12b: (Adult, RT-PCR) PMID:22061621
- hsd17b3: (Adult, RT-PCR) PMID:16216911
- hsd20b2: (Adult, RT-PCR) PMID:22061621
- hspb1: (Adult, RT-PCR) PMID:15878347
- icn: (Adult, RT-PCR) PMID:31546038
- id1: (Adult, RT-PCR) PMID:26227973
- ifi30a: (Adult, RT-PCR) PMID:22982335
- ifit10: (Adult, RT-PCR) PMID:24950240
- ifit11 (interferon-induced protein with tetratricopeptide repeats 11): (Adult, RT-PCR) PMID:24950240
- ifit12: (Adult, RT-PCR) PMID:24950240
- ifit13p: (Adult, RT-PCR) PMID:24950240
- ifit14: (Adult, RT-PCR) PMID:24950240
- ifit16: (Adult, RT-PCR) PMID:24950240
- ifit7: (Adult, RT-PCR) PMID:24950240
- ifit8: (Adult, RT-PCR) PMID:24950240
- ifit9: (Adult, RT-PCR) PMID:24950240
- ifng1: (Adult, RT-PCR) PMID:36334699; (Adult, RT-PCR) PMID:27418527
- ifngr1: (Adult, RT-PCR) PMID:19577303
- ifngr1l: (Adult, RT-PCR) PMID:19577303
- ifnphi1: (Adult, RT-PCR) PMID:22521284; (Adult, RT-PCR) PMID:19717522
- ifnphi2: (Adult, RT-PCR) PMID:19717522
- ifnphi3: (Adult, RT-PCR) PMID:19717522
- ifnphi4: (Adult, RT-PCR) PMID:19717522
- igfbp6a: (Adult, RT-PCR) PMID:19279291
- igfbp6b: (Adult, RT-PCR) PMID:19279291
- igfbp7: (Adult, RT-PCR) PMID:19542015
- ighm: (Adult, RT-PCR) PMID:37664942; (Adult, RT-PCR) PMID:36334699; 4 more
- ight: (Adult, RT-PCR) PMID:36334699
- ikzf4: (Adult, RT-PCR) PMID:36995466
- il10: (Adult, RT-PCR) PMID:36334699; (Adult, RT-PCR) PMID:27418527; 3 more
- il10ra (interleukin 10 receptor subunit alpha): (Adult, RT-PCR) PMID:21906622
- il12bb: (Adult, RT-PCR) PMID:21324528
- il13 (interleukin 13): (Adult, RT-PCR) PMID:27418527
- il15: (Adult, RT-PCR) PMID:22507197; (Adult, RT-PCR) PMID:22521284
- il15l: (Adult, RT-PCR) PMID:16919968; (Adult, RNA in situ) PMID:16919968
